Organism: Homo sapiens
Source: Gene Ontology annotations
Aspect: cellular component
Evidence codes: EXP inferred from experiment; IBA biological aspect of ancestor; IDA direct assay; IEA electronic annotation; ISS sequence or structural similarity; NAS non-traceable author statement; TAS traceable author statement

Genes annotated directly (26):
- AKAP6 (A-kinase anchoring protein 6): is active in, IBA | located in, IDA PMID:10830164; IDA PMID:7721854; IEA
- ANK3 (ankyrin 3): located in, ISS
- ATP2A1: located in, NAS PMID:8841193; ISS; IEA
- ATP2A2: located in, IDA PMID:12804600; IDA (part of heart left ventricle) PMID:16402920; IEA
- ATP2A3: located in, IDA PMID:8809064
- CASQ1 (calsequestrin 1): located in, EXP PMID:27196359; ISS; IEA
- CASQ2 (calsequestrin 2): located in, ISS (part of heart left ventricle)
- CCDC78 (coiled-coil domain containing 78): located in, IDA PMID:22818856; IEA
- CLEC18B (C-type lectin domain family 18 member B): located in, TAS PMID:26170455
- COL6A1 (collagen type VI alpha 1 chain): is active in, IEA
- FKBP1A (FKBP prolyl isomerase 1A): located in, ISS
- GSTM2 (glutathione S-transferase mu 2): located in, IDA PMID:22406107
- H6PD (hexose-6-phosphate dehydrogenase/glucose 1-dehydrogenase): is active in, IEA
- HAX1 (HCLS1 associated protein X-1): is active in, IBA | located in, ISS; IEA | part of, IEA
- HRC (histidine rich calcium binding protein): is active in, IEA
- ITPR3 (inositol 1,4,5-trisphosphate receptor type 3): is active in, IBA
- JSRP1: is active in, IBA
- NOS1 (nitric oxide synthase 1): located in, IDA PMID:9892689
- RYR2 (ryanodine receptor 2): located in, IDA PMID:10830164; IDA PMID:12919952; IEA
- S100A1 (S100 calcium binding protein A1): is active in, IBA | located in, IDA PMID:12804600; IEA
- SLN (sarcolipin): located in, IDA PMID:9575189
- SRI (sorcin): located in, TAS PMID:17699613
- STIM1 (stromal interaction molecule 1): located in, EXP PMID:25326555; IEA
- SYNE1 (spectrin repeat containing nuclear envelope protein 1): is active in, IBA
- SYNE2 (spectrin repeat containing nuclear envelope protein 2): is active in, IBA | located in, IDA PMID:15671068
- TRDN (triadin): located in, IEA; ISS (part of heart left ventricle)

Genes annotated directly: located in, ISS; IEA (8):
- CMYA5 (cardiomyopathy associated 5)
- FSD2 (fibronectin type III and SPRY domain containing 2)
- MTMR12 (myotubularin related protein 12)
- NOL3 (nucleolar protein 3)
- RYR1 (ryanodine receptor 1)
- SLC30A7 (solute carrier family 30 member 7)
- THBS1 (thrombospondin 1)
- THBS4 (thrombospondin 4)

Genes annotated directly: located in, IEA (14):
- AGL (amylo-alpha-1,6-glucosidase and 4-alpha-glucanotransferase)
- CALR (calreticulin)
- OPRK1 (opioid receptor kappa 1)
- XDH (xanthine dehydrogenase)
- RASD1 (ras related dexamethasone induced 1)
- P3H2 (prolyl 3-hydroxylase 2)
- ANK1 (ankyrin 1)
- IRAG1 (inositol 1,4,5-triphosphate receptor associated 1)
- TMEM38A (transmembrane protein 38A)
- SGCD (sarcoglycan delta)
- SLC2A4 (solute carrier family 2 member 4)
- POMT1 (protein O-mannosyltransferase 1)
- FKBP1B (FKBP prolyl isomerase 1B)
- CACNA2D1 (calcium voltage-gated channel auxiliary subunit alpha2delta 1)

Genes annotated directly: is active in, IBA | located in, IEA (5):
ITPR1, ITPR2, JPH1, JPH2, PLN

Further genes annotated to more specific terms (24):
ART1, ASPH, CALU, CAMK2B, CAMK2D, CAMK2G, CHERP, DHRS7C, DMPK, FKBP1C, HSP90B1, JPH3, JPH4, KLHL41, MANF, MRLN, NOS1AP, REEP5, RTN2, RYR3, SRL, STRIT1, TMEM109, TMEM38B

GO term: sarcoplasmic reticulum
A fine reticular network of membrane-limited elements that pervades the sarcoplasm of a muscle cell; continuous over large portions of the cell and with the nuclear envelope; that part of the endoplasmic reticulum specialized for calcium release, uptake and storage.
Identifier: GO:0016529
Parent terms: is a endoplasmic reticulum; part of sarcoplasm
Child terms with annotated genes: longitudinal sarcoplasmic reticulum (2); terminal cisterna (5); sarcoplasmic reticulum membrane (45); sarcoplasmic reticulum lumen (10)
